TG(22:0/20:1(11Z)/18:3(9Z,12Z,15Z))
Homo sapiens, Harmonizome dataset HMDB Metabolites of Enzymes

Link: http://www.hmdb.ca/metabolites/HMDB46549
Set type: metabolite
Association: protein-metabolite associations by manual literature curation
Measurement: association by literature curation

Genes (34):
- PNPLA4 (patatin like domain 4, phospholipase and triacylglycerol lipase)
- APOE (apolipoprotein E)
- APOC3 (apolipoprotein C3)
- PNLIP (pancreatic lipase)
- LIPE (lipase E, hormone sensitive type)
- PLB1 (phospholipase B1)
- PNPLA3 (patatin like domain 3, 1-acylglycerol-3-phosphate O-acyltransferase)
- APOA4 (apolipoprotein A4)
- MGLL (monoglyceride lipase)
- APOB (apolipoprotein B)
- CEL (carboxyl ester lipase)
- CETP (cholesteryl ester transfer protein)
- CD36 (CD36 molecule (CD36 blood group))
- SLC27A1 (solute carrier family 27 member 1)
- MOGAT3 (monoacylglycerol O-acyltransferase 3)
- LIPA (lipase A, lysosomal acid type)
- LIPF (lipase F, gastric type)
- CPT1A (carnitine palmitoyltransferase 1A)
- MOGAT2 (monoacylglycerol O-acyltransferase 2)
- DGAT1 (diacylglycerol O-acyltransferase 1)
- CPT1B (carnitine palmitoyltransferase 1B)
- DGAT2 (diacylglycerol O-acyltransferase 2)
- APOA1 (apolipoprotein A1)
- APOA5 (apolipoprotein A5)
- MTTP (microsomal triglyceride transfer protein)
- LPL (lipoprotein lipase)
- P4HB (prolyl 4-hydroxylase subunit beta)
- MOGAT1 (monoacylglycerol O-acyltransferase 1)
- CPT2 (carnitine palmitoyltransferase 2)
- PNLIPRP2 (pancreatic lipase related protein 2 (gene/pseudogene))
- PNLIPRP1 (pancreatic lipase related protein 1)
- LIPG (lipase G, endothelial type)
- CES1 (carboxylesterase 1)
- LIPC (lipase C, hepatic type)
